Term: primary immunodeficiency disease
Species: Homo sapiens
Database: DISEASES (Jensen lab), knowledge channel; confidence from 1 to 5
Description: An immune system disease that results when one or more essential parts of the immune system is missing or not working properly at birth due to a genetic mutation.
Identifier: DOID:612
Synonyms: antibody deficiency syndrome; antibody deficiency syndromes; hypoimmunity; immune deficiency disorder; immunodeficiency syndrome; immunological deficiency syndrome
Parent terms: is a syndrome; is a immune system disease
Child terms with annotated genes: autoinflammatory disease (12); Schimke immuno-osseous dysplasia (1); lymphoproliferative syndrome (46); Griscelli syndrome (3); sideroblastic anemia with B-cell immunodeficiency, periodic fevers, and developmental delay (1); polymyositis (1); ectodermal dysplasia and immune deficiency (2); combined immunodeficiency (29); hepatic venoocclusive disease with immunodeficiency (1); T cell deficiency (1); ataxia telangiectasia (1); Behcet's disease (3); cartilage-hair hypoplasia (1); B cell deficiency (20); phagocyte bactericidal dysfunction (9); lymphopenia (2); complement deficiency (8); ankylosing spondylitis (17); rheumatoid arthritis (31); ulcerative colitis (6); psoriasis (8); psoriatic arthritis (8); type 1 diabetes mellitus (16)

Genes annotated directly (3):
- SAA1 (serum amyloid A1): confidence 3, AmyCo | confidence 4, AmyCo | confidence 5, MedlinePlus
- SAA2 (serum amyloid A2): confidence 3, AmyCo | confidence 4, AmyCo
- TTR (transthyretin): confidence 3, AmyCo

Genes annotated directly: confidence 5, MedlinePlus (140):
- ABCB1 (ATP binding cassette subfamily B member 1)
- AIRE (autoimmune regulator)
- ANKRD55 (ankyrin repeat domain 55)
- ATP2C1 (ATPase secretory pathway Ca2+ transporting 1)
- BANK1 (B cell scaffold protein with ankyrin repeats 1)
- BTK (Bruton tyrosine kinase)
- BTNL2 (butyrophilin like 2)
- C2 (complement C2)
- C3 (complement C3)
- CARD11 (caspase recruitment domain family member 11)
- CARD14 (caspase recruitment domain family member 14)
- CARD9 (caspase recruitment domain family member 9)
- CCL2 (C-C motif chemokine ligand 2)
- CCN6 (cellular communication network factor 6)
- CCR5 (C-C motif chemokine receptor 5)
- CD19 (CD19 molecule)
- CD247 (CD247 molecule)
- CD40 (CD40 molecule)
- CD40LG (CD40 ligand)
- CD46 (CD46 molecule)
- CD81 (CD81 molecule)
- CFB (complement factor B)
- CFH (complement factor H)
- CFHR5 (complement factor H related 5)
- CFI (complement factor I)
- CLEC16A (C-type lectin domain containing 16A)
- CRP (C-reactive protein)
- CYP27B1 (cytochrome P450 family 27 subfamily B member 1)
- DCLRE1C (DNA cross-link repair 1C)
- DNASE1 (deoxyribonuclease 1)
- DNASE1L3 (deoxyribonuclease 1L3)
- ERAP1 (endoplasmic reticulum aminopeptidase 1)
- ERAP2 (endoplasmic reticulum aminopeptidase 2)
- ERBB3 (erb-b2 receptor tyrosine kinase 3)
- FAS (Fas cell surface death receptor)
- FLG (filaggrin)
- FOXN1 (forkhead box N1)
- FOXP3 (forkhead box P3)
- HLA-A (major histocompatibility complex, class I, A)
- HLA-B (major histocompatibility complex, class I, B)
- HLA-C (major histocompatibility complex, class I, C)
- HLA-DMB (major histocompatibility complex, class II, DM beta)
- HLA-DPB1 (major histocompatibility complex, class II, DP beta 1)
- HLA-DQA1 (major histocompatibility complex, class II, DQ alpha 1)
- HLA-DQA2 (major histocompatibility complex, class II, DQ alpha 2)
- HLA-DQB1 (major histocompatibility complex, class II, DQ beta 1)
- HLA-DQB2 (major histocompatibility complex, class II, DQ beta 2)
- HLA-DRA (major histocompatibility complex, class II, DR alpha)
- HLA-DRB1 (major histocompatibility complex, class II, DR beta 1)
- HLA-DRB5 (major histocompatibility complex, class II, DR beta 5)
- HLA-G (major histocompatibility complex, class I, G)
- HNF1A (HNF1 homeobox A)
- HSPA1B (heat shock protein family A (Hsp70) member 1B)
- ICOS (inducible T cell costimulator)
- IFNG (interferon gamma)
- IKBKG (inhibitor of nuclear factor kappa B kinase regulatory subunit gamma)
- IKZF1 (IKAROS family zinc finger 1)
- IKZF4 (IKAROS family zinc finger 4)
- IL10RA (interleukin 10 receptor subunit alpha)
- IL10RB (interleukin 10 receptor subunit beta)
- IL12B (interleukin 12B)
- IL13 (interleukin 13)
- IL16 (interleukin 16)
- IL17A (interleukin 17A)
- IL1A (interleukin 1 alpha)
- IL1B (interleukin 1 beta)
- IL1R1 (interleukin 1 receptor type 1)
- IL1R2 (interleukin 1 receptor type 2)
- IL1RN (interleukin 1 receptor antagonist)
- IL2 (interleukin 2)
- IL21 (interleukin 21)
- IL23R (interleukin 23 receptor)
- IL27 (interleukin 27)
- IL2RA (interleukin 2 receptor subunit alpha)
- IL2RB (interleukin 2 receptor subunit beta)
- IL4 (interleukin 4)
- IL6 (interleukin 6)
- IL6R (interleukin 6 receptor)
- INS (insulin)
- ITPR3 (inositol 1,4,5-trisphosphate receptor type 3)
- KLRK1 (killer cell lectin like receptor K1)
- LACC1 (laccase domain multifunctional purine nucleosidase 1)
- LIG4 (DNA ligase 4)
- LRBA (LPS responsive beige-like anchor protein)
- LTA (lymphotoxin alpha)
- MAGT1 (magnesium transporter 1)
- MEFV (MEFV innate immunity regulator, pyrin)
- MICA (MHC class I polypeptide-related sequence A)
- MIF (macrophage migration inhibitory factor)
- MS4A1 (membrane spanning 4-domains A1)
- MTHFR (methylenetetrahydrofolate reductase)
- NFKB1 (nuclear factor kappa B subunit 1)
- NFKB2 (nuclear factor kappa B subunit 2)
- NFKBIA (NFKB inhibitor alpha)
- NLRP1 (NLR family pyrin domain containing 1)
- NLRP3 (NLR family pyrin domain containing 3)
- NOS3 (nitric oxide synthase 3)
- NOTCH4 (notch receptor 4)
- OAS1 (2'-5'-oligoadenylate synthetase 1)
- PDCD1 (programmed cell death 1)
- PGM3 (phosphoglucomutase 3)
- PIK3CD (phosphatidylinositol-4,5-bisphosphate 3-kinase catalytic subunit delta)
- PIK3R1 (phosphoinositide-3-kinase regulatory subunit 1)
- PLCG2 (phospholipase C gamma 2)
- PNP (purine nucleoside phosphorylase)
- PRDX5 (peroxiredoxin 5)
- PRKCD (protein kinase C delta)
- PTGER4 (prostaglandin E receptor 4)
- PTPN2 (protein tyrosine phosphatase non-receptor type 2)
- PTPN22 (protein tyrosine phosphatase non-receptor type 22)
- RAET1L (retinoic acid early transcript 1L)
- RIPK1 (receptor interacting serine/threonine kinase 1)
- RUNX1 (RUNX family transcription factor 1)
- SCGB3A2 (secretoglobin family 3A member 2)
- SLC11A1 (solute carrier family 11 member 1)
- SLC26A4 (solute carrier family 26 member 4)
- STAT3 (signal transducer and activator of transcription 3)
- STING1 (stimulator of interferon response cGAMP interactor 1)
- STX17 (syntaxin 17)
- SUMO4 (small ubiquitin like modifier 4)
- TAP1 (transporter 1, ATP binding cassette subfamily B member)
- TAP2 (transporter 2, ATP binding cassette subfamily B member)
- TAPBP (TAP binding protein)
- TG (thyroglobulin)
- THBD (thrombomodulin)
- TLR1 (toll like receptor 1)
- TNF (tumor necrosis factor)
- TNFAIP3 (TNF alpha induced protein 3)
- TNFRSF13B (TNF receptor superfamily member 13B)
- TNFRSF13C (TNF receptor superfamily member 13C)
- TNFRSF1A (TNF receptor superfamily member 1A)
- TRAF1 (TNF receptor associated factor 1)
- TRAF3IP2 (TRAF3 interacting protein 2)
- TSBP1 (testis expressed basic protein 1)
- TSHR (thyroid stimulating hormone receptor)
- TYK2 (tyrosine kinase 2)
- UBE2L3 (ubiquitin conjugating enzyme E2 L3)
- ULBP3 (UL16 binding protein 3)
- ZFP36L1 (ZFP36 like 1 zinc finger CCCH-type)
- ZNF341 (zinc finger protein 341)

Genes annotated directly: confidence 5, MedlinePlus | confidence 4, UniProtKB-KW (28):
ADA C4A C4B CIITA CR2 CTLA4 CYBA CYBB FCGR2B IL2RG IL7R IRF5 ITGAM LTK NCF1 NCF2 NCF4 RAG1 RAG2 RASGRP1 RFX5 RFXANK RFXAP STAT4 TLR5
TNFSF4 TREX1 ZAP70

Genes annotated directly: confidence 4, UniProtKB-KW (12):
AK2, PRKDC, JAK3, CYBC1, PTPRC, IKBKB, MBP, XRCC6, BCL11B, XRCC5, TLR7, CD3D

Further genes annotated to more specific terms (38):
FCRL4, SP110, RAB27A, MAF, KRAS, NOD2, CASP10, CXCR4, PSMB8, FASLG, OTULIN, IRF4, KRT5, KRT14, WAS, MYD88, WFS1, ACTG1, KRT1, TSC1, NRAS, LYST, FGFR3, ACTB, MLPH,
TRNT1, RMRP, ATM, AAMP, PWWP3A, MYO5A, TSC2, BRAF, CISD2, B2M, CCND1, MVK, SMARCAL1
